NADSYN1 (Homo sapiens): relations recorded in curated interaction databases

NADSYN1 interacts with AIP (IntAct/BioGRID) [PMID 25036637]; AIPL1 (BioGRID) [PMID 33961781]; ANKS1A (BioGRID) [PMID 32296183]; COL8A1 (IntAct/BioGRID) [PMID 32296183]; CREB5 (IntAct/BioGRID) [PMID 32296183]; CSGALNACT2 (IntAct/BioGRID) [PMID 28514442, 33961781]; CUL4A (BioGRID) [PMID 32235678]; CUTC (IntAct/BioGRID/HPRD) [PMID 16189514, 31515488, 32296183]; EGFR (BioGRID) [PMID 28065597]; EMC2 (BioGRID) [PMID 33961781]; EMC6 (BioGRID) [PMID 33961781]; FKBPL (IntAct/BioGRID) [PMID 28514442, 33961781]; FRS3 (IntAct/BioGRID) [PMID 32296183]; GPANK1 (IntAct/BioGRID) [PMID 32296183]; HDGFL3 (BioGRID) [PMID 35831314]; HGS (IntAct/BioGRID) [PMID 32296183]; HNRNPL (BioGRID) [PMID 28611215]; HOXC8 (IntAct/BioGRID) [PMID 32296183]; LBHD1 (BioGRID) [PMID 33961781]; MMGT1 (BioGRID) [PMID 33961781]; MYO15B (IntAct/BioGRID) [PMID 16189514, 25416956, 32296183]; NOXA1 (IntAct/BioGRID) [PMID 32296183]; NTAQ1 (IntAct/BioGRID) [PMID 32296183]; PARP1 (IntAct/BioGRID) [PMID 30021884]; PRKN (BioGRID) [PMID 35256949].
NADSYN1 interacts with RIGI (BioGRID) [PMID 32513696]; STUB1 (IntAct/BioGRID) [PMID 25036637, 33961781]; TFG (IntAct/BioGRID) [PMID 32296183]; THOC2 (IntAct/BioGRID) [PMID 30021884]; TOP3B (BioGRID) [PMID 35748872]; TP53 (BioGRID) [PMID 32807901]; TRIM67 (BioGRID) [PMID 36215168]; TTC9C (BioGRID) [PMID 33961781]; UPF1 (BIND/IntAct/BioGRID/HPRD) [PMID 15231747]; ZRANB1 (BioGRID) [PMID 33853758].